Organism: Homo sapiens
Source: miEAA, miRTarBase mature

microRNAs (1):
- hsa-miR-193b-3p

microRNA set: RAC2
